Set: Ondansetron
Species: Homo sapiens
Database: Enrichr library MAGMA Drugs and Diseases
Set type: genes mapped to variants associated with a trait
Resource: https://github.com/nybell/drugsets/tree/main/DATA/GENESETS

Genes (10):
ABCB1 CYP2D6 CYP3A4 CYP3A5 GSR HTR2A HTR3A HTR3B PPY SLC6A4
